cacna1ab
Danio rerio, FishEnrichr library GO Biological Process 2018

Set type: genes annotated to a Gene Ontology biological process

Genes (53):
- cacna1aa (calcium voltage-gated channel subunit alpha1 Aa)
- cacna1eb (calcium voltage-gated channel subunit alpha1 Eb)
- cacnb2a (calcium voltage-gated channel auxiliary subunit beta 2a)
- cacnb2b (calcium voltage-gated channel auxiliary subunit beta 2b)
- cacnb3a (calcium voltage-gated channel auxiliary subunit beta 3a)
- cacnb3b (calcium voltage-gated channel auxiliary subunit beta 3b)
- cacnb4a (calcium voltage-gated channel auxiliary subunit beta 4a)
- cacnb4b (calcium voltage-gated channel auxiliary subunit beta 4b)
- chrm1a (cholinergic receptor, muscarinic 1a)
- chrm1b (cholinergic receptor, muscarinic 1b)
- chrm2a (cholinergic receptor, muscarinic 2a)
- chrm2b (cholinergic receptor, muscarinic 2b)
- chrm3a (cholinergic receptor, muscarinic 3a)
- chrm3b (cholinergic receptor, muscarinic 3b)
- chrm4a (cholinergic receptor, muscarinic 4a)
- chrm5a (cholinergic receptor, muscarinic 5a)
- chrm5b (cholinergic receptor, muscarinic 5b)
- chrna4b (cholinergic receptor, nicotinic, alpha 4b)
- chrnd (cholinergic receptor nicotinic delta subunit)
- chrne (cholinergic receptor, nicotinic, epsilon)
- chrng (cholinergic receptor, nicotinic, gamma)
- erbin (erbb2 interacting protein)
- exoc4 (exocyst complex component 4)
- gabrb1 (gamma-aminobutyric acid type A receptor subunit beta1)
- gabrb2a (gamma-aminobutyric acid type A receptor subunit beta2a)
- gabrb3 (gamma-aminobutyric acid type A receptor subunit beta3)
- gabrb4 (gamma-aminobutyric acid type A receptor subunit beta4)
- gabrd (gamma-aminobutyric acid type A receptor subunit delta)
- gabrp (gamma-aminobutyric acid type A receptor subunit pi)
- gabrr1 (gamma-aminobutyric acid type A receptor subunit rho1)
- gabrz (gamma-aminobutyric acid type A receptor subunit zeta)
- glra1 (glycine receptor, alpha 1)
- glra2 (glycine receptor, alpha 2)
- glra3 (glycine receptor, alpha 3)
- glrba (glycine receptor, beta a)
- glrbb (glycine receptor, beta b)
- hdc (histidine decarboxylase)
- htr2cl1 (5-hydroxytryptamine (serotonin) receptor 2C, G protein-coupled-like 1)
- htr2cl2 (5-hydroxytryptamine (serotonin) receptor 2C, G protein-coupled-like 2)
- kcnq3 (potassium voltage-gated channel subfamily Q member 3)
- LOC100330554 (gamma-aminobutyric acid receptor subunit rho-1)
- or90a1 (odorant receptor, family 90, subfamily A, member 1)
- or92a7 (odorant receptor, family 92, subfamily A, member 7)
- or93a1 (odorant receptor, family 93, subfamily A, member 1)
- or93a7 (olfactory receptor, family 93, subfamily A, member 7)
- ric3b (RIC3 acetylcholine receptor chaperone b)
- si:ch211-105f12
- si:ch73-380n15
- si:ch73-40i7
- slc6a5 (solute carrier family 6 member 5)
- taar12m (trace amine associated receptor 12m)
- taar20j (trace amine associated receptor 20j)
- unc13c (unc-13 homolog C (C. elegans))
